Organism: Mus musculus
Source: Alliance of Genome Resources disease annotations
Evidence codes: IEA electronic annotation

Associated genes (1):
- Poc1b (POC1 centriolar protein B): implicated via orthology, IEA based on POC1B (Hsa)

Disease: cone-rod dystrophy 20
A cone-rod dystrophy that has material basis in homozygous or compound heterozygous mutation in the POC1B gene on chromosome 12q21.
Identifier: DOID:0111026
Synonyms: CORD 20; CORD20; POC1B-RELATED CONDITION; POC1B-RELATED DISORDERS
Parent terms: is a cone-rod dystrophy; is a retinitis pigmentosa
